Organism: Mus musculus
Source: Mouse Genome Informatics, Mammalian Phenotype annotations of single-gene genotypes

Genes whose perturbation gives this phenotype (40):
- Arsa (arylsulfatase A): Arsa<tm1Gie>/Arsa<tm1Gie> PMID:8962139
- Aspa (aspartoacylase): Aspa<nur7>/Aspa<nur7> PMID:26511242
- Atcay (ATCAY kinesin light chain interacting caytaxin): Atcay<ji>/Atcay<ji>
- Atrn (attractin): Atrn<mg-6J>/Atrn<mg-6J> PMID:11444801
- Cers2 (ceramide synthase 2): Cers2<Gt(S16-4B1)Sor>/Cers2<Gt(S16-4B1)Sor> PMID:19801672
- Cfap54 (cilia and flagella associated protein 54): Cfap54<Gt(IST10309B2)Tigm>/Cfap54<Gt(IST10309B2)Tigm> PMID:26224312
- Csf1r (colony stimulating factor 1 receptor): Csf1r<tm1Ers>/Csf1r<+> PMID:25497733
- Dbn1 (drebrin 1): Dbn1<tm1b(KOMP)Wtsi>/Dbn1<tm1b(KOMP)Wtsi>
- Eif2b5 (eukaryotic translation initiation factor 2B, subunit 5 epsilon): Eif2b5<tm1Itl>/Eif2b5<tm1Itl> PMID:20826436
- Elp2 (elongator acetyltransferase complex subunit 2): Elp2<em2Bjw>/Elp2<em2Bjw> PMID:33976153
- Galc (galactosylceramidase): Galc<twi>/Galc<twi>
- Gfap (glial fibrillary acidic protein): Gfap<tm1Ldtk>/Gfap<tm1Ldtk> PMID:8893019
- Gjc2 (gap junction protein, gamma 2): Gjc2<tm2.1Kwi>/Gjc2<tm2.1Kwi> PMID:21750683; Gjc2<tm2.1Kwi>/Gjc2<+> PMID:21750683
- Hsf1 (heat shock factor 1): Hsf1<tm1Ijb>/Hsf1<tm1Ijb> PMID:15183515
- Hspa5 (heat shock protein family A (Hsp70) member 5): Hspa5<baffled>/Hspa5<baffled> PMID:22821687
- Itsn1 (intersectin 1 (SH3 domain protein 1A)): Itsn1<Gt(pT1ATGBetageo)1Ruiz>/Itsn1<Gt(pT1ATGBetageo)1Ruiz> PMID:23447614
- Kcnn2 (potassium intermediate/small conductance calcium-activated channel, subfamily N, member 2): Kcnn2<fri>/Kcnn2<fri>
- Klc1 (kinesin light chain 1): Klc1<tm1Gsn>/Klc1<tm1Gsn> PMID:19420244
- Man2c1 (mannosidase, alpha, class 2C, member 1): Man2c1<tm1.1Tbec>/Man2c1<tm1.1Tbec> PMID:24550399
- Map3k12 (mitogen-activated protein kinase kinase kinase 12): Map3k12<tm1Shir>/Map3k12<tm1Shir> PMID:17108173
- Mbp (myelin basic protein): Mbp<jve>/Mbp<jve> PMID:25708149
- Mlc1 (megalencephalic leukoencephalopathy with subcortical cysts 1 homolog (human)): Mlc1<tm1(tetO)Kftnk>/Mlc1<tm1(tetO)Kftnk> PMID:27748972
- Myt1l (myelin transcription factor 1-like): Myt1l<em1Jdd>/Myt1l<+> PMID:34614421
- oh (obstructive hydrocephalus): oh/oh PMID:4116482
- Pex2 (peroxisomal biogenesis factor 2): Pex2<tm1Plf>/Pex2<tm1Plf> PMID:9382874
- Pfdn1 (prefoldin 1): Pfdn1<Gt(GTR1.3)1Rul>/Pfdn1<Gt(GTR1.3)1Rul> PMID:18566413
- Pla2g6 (phospholipase A2, group VI): Pla2g6<m1Sein>/Pla2g6<m1Sein>
- Plp1 (proteolipid protein (myelin) 1): Plp1<jp>/Y PMID:14169723
- Prnp (prion protein): Prnp<tm2Lnq>/Prnp<tm2Lnq> PMID:19709627
- Psap (prosaposin): Psap<tm2Suz>/Psap<tm2Suz> PMID:11371512; Psap<tm1Suz>/Psap<tm1Suz> PMID:8776585
- Ptpn9 (protein tyrosine phosphatase, non-receptor type 9): Ptpn9<tm1Dny>/Ptpn9<tm1Dny> PMID:16330817
- Pura (purine rich element binding protein A): Pura<tm1Kkh>/Pura<tm1Kkh> PMID:12972605
- Qki (quaking, KH domain containing RNA binding): Qki<e5>/Qki<e5> PMID:16245024
- Rbfox3 (RNA binding protein, fox-1 homolog (C. elegans) 3): Rbfox3<tm1a(EUCOMM)Hmgu>/Rbfox3<tm1a(EUCOMM)Hmgu> PMID:26619789
- Shank3 (SH3 and multiple ankyrin repeat domains 3): Shank3<tm2.2Yhj>/Shank3<tm2.2Yhj> PMID:27161151
- Srgap3 (SLIT-ROBO Rho GTPase activating protein 3): Srgap3<tm1.1Zi>/Srgap3<tm1.1Zi> PMID:22820399
- Tor1a (torsin family 1, member A (torsin A)): Tor1a<tm2Wtd>/Tor1a<+> PMID:21464304; Tor1a<tm1Calak>/Tor1a<tm1Calak> PMID:27168150
- Tubg1 (tubulin, gamma 1): Tubg1<tm2.1Ics>/Tubg1<+> PMID:31086189
- Wnt1 (WNT family member 1): Wnt1<sw>/Wnt1<sw>
- Zdhhc17 (zinc finger, DHHC domain containing 17): Zdhhc17<Gt(RRJ233)Byg>/Zdhhc17<Gt(RRJ233)Byg> PMID:21775500

Further genes annotated to more specific terms (173):
2310061I04Rik, Abi2, ac, Aff3, Akt3, Ank2, Ap3b1, Ap4e1, App, Arfgef1, Arhgap35, Arhgap5, Arid1b, Arx, Atoh7, Atr, B9d2, Bhlhe22, Bicd2, Bmi1, Cables1, Cacnb3, Canx, Carm1, Casp9,
Cav1, Cd81, Cdk5r1, Celsr3, Chd7, ckr, Clcn2, Clip2, Cntnap2, Ctnnb1, Cul3, Dcc, Dclk1, Dfb, Dhcr7, Dhx35, Dmrta2, Draxin, Dscam, Ebf1, Efnb1, Efnb2, Eif2b4, Eif4h, Eml1,
Emx1, Emx2, En1, Enah, Epha4, Ephb1, Ephb2, Fbxo45, Fezf2, Fgf2, Fgfr2, Filip1, Foxc1, Fscn1, Fyn, Fzd3, Gap43, Gatad2b, Gli3, Gnptab, H13, Hesx1, Hfe, Htt, hy1,
Iqsec2, Ireb2, Islr2, Itpr3, Kcnq2, Kdm4b, Kif1b, Kif3b, Kifbp, Klf7, Kptn, Lhx5, Lrp2, Ltap1, Lynx1, Magee2, Map1b, Mapk8ip3, Marchf7, Marcks, Marcksl1, Mast1, Mid1, Morc2a, Msi1,
Msx1, Mycbp2, Napa, Ndst1, Nfia, Nfib, Nfix, Nipbl, Nmnat2, Nos2, Npas3, Npc1, Nr2e1, Nr2f1, Nrp1, Nrp2, Ntn1, Pah, Pax2, Pax6, Pdzd8, Plaa, Plxna4, Polb, Ppm1l,
Ppt2, Prdm8, Psph, Pycr2, Rab18, Robo1, Robo2, Robo3, Rpgrip1l, Sema3b, Sema3f, Shtn1, Slc12a6, Slc17a5, Slc1a4, Slc33a1, Sox2, Sox3, Spock3, Sptssb, Srrm4, Suz12, Svbp, Tbr1, Tcf4,
Tert, Thoc2, Tmem67, tmgc6, tmm, Traf6, Trappc9, Trim67, Trim9, Tsku, Ttl, Tubb2b, Tubb3, Ube3b, Ulk4, Usp14, Vangl2, Vax1, Wasf1, Zdhhc13, Zdhhc9, Zfp423, Zic2

Phenotype: abnormal brain white matter morphology
any structural anomaly of the regions of the brain that are largely or entirely composed of myelinated nerve cell axons and contain few or no neural cell bodies or dendrites
Identifier: MP:0008026
Synonyms: abnormal brain alba morphology; abnormal brain white substance morphology
Parent terms: is a abnormal brain morphology
Child terms with annotated genes: abnormal brain commissure morphology (167); abnormal optic tract morphology (10); abnormal brain internal capsule morphology (34); abnormal cingulum morphology (4); abnormal cerebellum white matter morphology (13); abnormal brain external capsule morphology (1)
